Organism: Homo sapiens
Source: ChEA3 tissue library, upper GI
Content: genes co-expressed with the factor in samples of this tissue

Co-expressed genes (300):
RP11-311P8.2, RP11-546B8.3, TPT1P11, NODAL, RP11-641C17.4, PTMAP6, ZNF628, AMY1C, PECAM1, RPS6P21, SCT, BCLAF1P1, RPL34P34, RPL7AP73, RPL15P20, PRSS45P, RP11-608O8.2, NPM1P37, RP1-290I10.2, RP11-963H4.2, RPL7L1P3, DGCR5, RP11-433P17.1, SDHAF4, H2BC20P,
OR7E148P, RPS4XP11, SNRPEP4, RP11-3D23.1, RP11-252I14.2, VN1R1, CD82, RPL7AP33, RP4-765C7.2, FTH1P4, OR7E126P, CHAF1A, RP11-6K23.1, RP11-466F5.3, NFATC2IP, AKNAD1, FOXP4, RPSAP61, SLC25A25, RAC1P2, RP11-798K23.5, RPS10P5, CTB-50E14.5, SH3BP5L, ADNP,
SLC38A7, RPS16P9, DVL1, CTD-2311A18.1, FANCB, NOC2LP1, PCED1A, DEF6, PALM3, RPL18AP2, POLA1, FBXO34, PRRC2A, CRHR2, RNF20, H1-0, GOLM1, LDHBP2, PPP3R1, TMEM125, RP11-546B8.5, RP11-271C24.3, RP11-158N24.1, CBX8, JDP2,
CHST14, RP11-177C12.4, AUNIP, RPL26P34, RPL21P4, KARS1P1, RP11-445N18.3, ILF3, FABP5P11, ATP5MC2P3, H2BC9, GORASP1, PYGO2, ANKRD13B, NHSL3, OR7E5P, TEF, CDK4, PES1, ATN1, DNA2, AC255361.1, SI, TREX2, XPNPEP2,
KIF21B, GYS1, CBX3, AC105052.1, SOCS7, CTD-3214H19.12, MIEF1, RNF13, PPDPF, RFC4, PLEKHG4, PAQR4, TNFSF9, QSOX1, MBTPS1, RP3-423B22.5, TMEM203, ARHGEF16, TMEM181, RAD54L, STX16, NCOA6, MAGEB3, NACC1, CTBP1,
TMEM86B, DAB2IP, STAT6, HNRNPH1, SLC44A3, PLXNA1, RP11-152F13.13, RUSF1, NOTUM, ASB1, SUPT16HP1, LTA4H, SRRM2, CAPRIN2, ZNF251, SLF1, TTC13, ANXA11, RP11-83J16.1, ELMO3, COLGALT1, EWSR1, GNB2, RP11-778D9.4, MLLT6,
WDR6, AC145212.2, COX6A1P2, HMGA1, RP11-570P14.1, FAM20B, PPP6R1, DAZAP1, SNRNP70, AC005086.1, PCDHB3, DAXX, RP11-1212A22.1, FCSK, RP11-274B21.4, ACSS1, CCDC9, DDX11, ZNHIT2, AC234582.2, ARRDC1, SNX33, ZC3H7B, NSD2, TMEM185A,
VAPB, RCCD1, FOXA3, VPS16, GBA2, SLC25A5P1, STK16, ZCCHC14, ACADVL, SRSF2, SRC, RECQL, WASH3P, KMT2B, TRIM28, CTC-458A3.1, AHCYL2, EMILIN3, FZD5, DNAJC5, TRAK1, CDC42EP1, CTSD, RPS19P1, SLC22A2,
KRT8P36, RP11-134F2.7, EPHX3, RETSAT, CABLES2, RNF40, TLE5, GGA3, RGSL1, RP11-706O15.8, SLC44A1, NPY6RP, SLC9A8, C6orf62, RPL35AP19, EEF2, LRIF1, ATXN2L, RP11-958N24.2, RPS2, ZSCAN21, PROC, MRPL30, TCF19, GMDS,
ERF, RPL5P23, CSNK1D, SOX9, CEP170B, ANKRD52, RER1, DDR1, CH507-9B2.1, ANAPC2, SH3GL1, RP11-632C17__A.1, TPRN, CDCA7, CAPZB, CTD-2410N18.1, PHC1P1, KDM2A, ANKRD61, TIMELESS, ATF4, SMG7, INS, PLEKHM2, SMNDC1,
ADGRA2, UBL4A, PRSS2, RPS17P5, KBTBD2, MGAT4B, TMEM259, LENG8, GPT2, PLEKHH1, TEKT5, RPL26P3, GRIPAP1, PLEKHG6, EPS8L2, RP11-1035H13.3, NAP1L1P1, GALNT12, RADIL, SBF1, C1orf116, GPR107, UBC, UNC5CL, ITPR3,
PSME2, CCDC34, ZFTRAF1, SRCAP, RP11-166B14.1, EEF1G, PLXNB2, GCGR, KCNK5, RPS6KA4, RING1, CNOT12, SCAF1, CDHR5, DENND11, ESRP1, KIF4A, ZC3H4, PRXL2B, SDHAP3, ZCCHC8, PALD1, DOT1L, TMPRSS6, PSD4

Transcription factor: MBD6 (methyl-CpG binding domain protein 6)
